Gene set: Poliomyelitis
Species: Homo sapiens
Database: Enrichr library Rare Diseases AutoRIF Gene Lists
Set type: genes associated with a disease
Resource: https://amp.pharm.mssm.edu/geneshot/

Genes (133):
- SMS (spermine synthase)
- CHAD (chondroadherin)
- MAK (male germ cell associated kinase)
- GAN (gigaxonin)
- CCL3 (C-C motif chemokine ligand 3)
- IK (IK cytokine)
- NUP62 (nucleoporin 62)
- GAST (gastrin)
- TG (thyroglobulin)
- TGFB1 (transforming growth factor beta 1)
- C5 (complement C5)
- MIF (macrophage migration inhibitory factor)
- DENND2B (DENN domain containing 2B)
- MOS (MOS proto-oncogene, serine/threonine kinase)
- C2 (complement C2)
- APP (amyloid beta precursor protein)
- RIDA (reactive intermediate imine deaminase A)
- CD86 (CD86 molecule)
- MAEL (maelstrom spermatogenic transposon silencer)
- IL13 (interleukin 13)
- MYC (MYC proto-oncogene, bHLH transcription factor)
- GPI (glucose-6-phosphate isomerase)
- MOK (MOK protein kinase)
- INS (insulin)
- CCL4 (C-C motif chemokine ligand 4)
- OMP (olfactory marker protein)
- BAX (BCL2 associated X, apoptosis regulator)
- TLR3 (toll like receptor 3)
- CA1 (carbonic anhydrase 1)
- MARS1 (methionyl-tRNA synthetase 1)
- IL10 (interleukin 10)
- PI4KB (phosphatidylinositol 4-kinase beta)
- GAL (galanin and GMAP prepropeptide)
- TAT (tyrosine aminotransferase)
- DAO (D-amino acid oxidase)
- RPE (ribulose-5-phosphate-3-epimerase)
- PREP (prolyl endopeptidase)
- CFI (complement factor I)
- TRH (thyrotropin releasing hormone)
- SARS1 (seryl-tRNA synthetase 1)
- TNC (tenascin C)
- C6 (complement C6)
- SPR (sepiapterin reductase)
- DPT (dermatopontin)
- PRKN (parkin RBR E3 ubiquitin protein ligase)
- CD19 (CD19 molecule)
- FRY (FRY microtubule binding protein)
- HEXA (hexosaminidase subunit alpha)
- RHO (rhodopsin)
- PIP (prolactin induced protein)
- CXCL10 (C-X-C motif chemokine ligand 10)
- VIP (vasoactive intestinal peptide)
- ADA (adenosine deaminase)
- AGA (aspartylglucosaminidase)
- MCC (MCC regulator of Wnt signaling pathway)
- BOLL (boule RNA binding protein)
- MBP (myelin basic protein)
- POLE (DNA polymerase epsilon, catalytic subunit)
- DMD (dystrophin)
- C4A (complement C4A (Chido/Rodgers blood group))
- VIT (vitrin)
- CD14 (CD14 molecule)
- BTC (betacellulin)
- POMC (proopiomelanocortin)
- IL18 (interleukin 18)
- CAPS (calcyphosine)
- MAVS (mitochondrial antiviral signaling protein)
- MAL (mal, T cell differentiation protein (MAL blood group))
- CFP (complement factor properdin)
- REN (renin)
- CPE (carboxypeptidase E)
- CCL5 (C-C motif chemokine ligand 5)
- FAS (Fas cell surface death receptor)
- RAG1 (recombination activating 1)
- LARS1 (leucyl-tRNA synthetase 1)
- CARS1 (cysteinyl-tRNA synthetase 1)
- CD44 (CD44 molecule (IN blood group))
- CIC (capicua transcriptional repressor)
- MALL (mal, T cell differentiation protein like)
- TNF (tumor necrosis factor)
- AFM (afamin)
- CHAT (choline O-acetyltransferase)
- TYR (tyrosinase)
- POLL (DNA polymerase lambda)
- BAD (BCL2 associated agonist of cell death)
- KIN (Kin17 DNA and RNA binding protein)
- PVR (PVR cell adhesion molecule)
- IFNAR1 (interferon alpha and beta receptor subunit 1)
- C3 (complement C3)
- ADO (2-aminoethanethiol dioxygenase)
- NRL (neural retina leucine zipper)
- APC (APC regulator of Wnt signaling pathway)
- SCD (stearoyl-CoA desaturase)
- MSC (musculin)
- MIP (major intrinsic protein of lens fiber)
- CCL2 (C-C motif chemokine ligand 2)
- MAG (myelin associated glycoprotein)
- PCBP2 (poly(rC) binding protein 2)
- ANG (angiogenin)
- PDF (peptide deformylase, mitochondrial)
- AFP (alpha fetoprotein)
- CAD (carbamoyl-phosphate synthetase 2, aspartate transcarbamylase, and dihydroorotase)
- HDC (histidine decarboxylase)
- KIT (KIT proto-oncogene, receptor tyrosine kinase)
- CASP3 (caspase 3)
- ICAM1 (intercellular adhesion molecule 1)
- CAST (calpastatin)
- MLN (motilin)
- GBF1 (golgi brefeldin A resistant guanine nucleotide exchange factor 1)
- POLK (DNA polymerase kappa)
- STAR (steroidogenic acute regulatory protein)
- FES (FES proto-oncogene, tyrosine kinase)
- SRI (sorcin)
- INVS (inversin)
- NPL (N-acetylneuraminate pyruvate lyase)
- NAPB (NSF attachment protein beta)
- NNT (nicotinamide nucleotide transhydrogenase)
- CASP9 (caspase 9)
- KY (kyphoscoliosis peptidase)
- KLHL27 (kelch like family member 27)
- TANK (TRAF family member associated NFKB activator)
- CA2 (carbonic anhydrase 2)
- TLE5 (TLE family member 5, transcriptional modulator)
- CD68 (CD68 molecule)
- ABO (ABO, alpha 1-3-N-acetylgalactosaminyltransferase and alpha 1-3-galactosyltransferase)
- CD4 (CD4 molecule)
- HP (haptoglobin)
- BTK (Bruton tyrosine kinase)
- ACBD3 (acyl-CoA binding domain containing 3)
- F2 (coagulation factor II, thrombin)
- C7 (complement C7)
- MPG (N-methylpurine DNA glycosylase)
- RAN (RAN, member RAS oncogene family)
